Organism: Homo sapiens
Source: MSigDB 2026.2.Hs, Human Phenotype Ontology

Members (5):
- ABCG8 (ATP binding cassette subfamily G member 8)
- HBB (hemoglobin subunit beta)
- PKLR (pyruvate kinase L/R)
- SPTB (spectrin beta, erythrocytic)
- TPI1 (triosephosphate isomerase 1)

Gene set: HP_CHRONIC_HEMOLYTIC_ANEMIA
Chronic hemolytic anemia. An chronic form of hemolytic anemia. [https://orcid.org/0000-0002-0736-9199]
Exact source: HP:0004870
